PMC10291819-13287 2023 3380 MOESM10 ESM.pdf-2-CAMK2A CAMK2A
Homo sapiens, Enrichr library Rummagene kinases

Study: PMC10291819
Set type: gene sets mined from supplementary tables of open-access papers
Resource: https://rummagene.com/

Genes (36):
ADAM19 ADGRF4 ADGRG6 ANXA8 ANXA8L1 ASTN1 CADPS CDH10 CXCL1 CXCL2 CXCL3 EPB41L3 FGF9 HTR1B IL1RN IQGAP2 LINGO2 LIX1 LMNTD1 MAP3K21 MMP23B MT1X MT2A NPY4R NPY4R2
ODAM PKHD1L1 PKP2 PRR9 S1PR5 SGCG SLITRK5 ST6GALNAC5 TMEM88 TRIM55 WNK4
